Transcription factor: CGGBP1 (CGG triplet repeat binding protein 1)
Species: Homo sapiens
Database: ChEA3 tissue library, prostate
Content: genes co-expressed with the factor in samples of this tissue

Co-expressed genes (300):
H2AZ2, GNPDA2, CHMP2B, PCNP, PAPSS1, LMBRD2, TTC33, NUCKS1, ARL6, STT3B, NUDT21, CMTM6, SLC30A9, ZBTB41, APPL1, NAA50, SCYL2, PI4K2B, SRP9, PREPL, CDC50A, TWF1, XPO1, RAB28, PPP3R1,
ELMOD2, UBTD2, SLC25A46, NEK7, UBE2K, GMCL1, GABPA, H3-3A, ACTR2, PDS5A, LZTFL1, ZC2HC1A, GLRB, AP1AR, ZNF664, SMPDL3A, UBA3, ALCAM, KRAS, LANCL1, C18orf54, TMEM170B, OSTCP1, HMGN1, UHMK1,
RALGPS2, PLEKHF2, NIPSNAP2, SPAST, PCDHB2, NR1D2, LMBR1, ATPSCKMT, ZDHHC2, MIER3, SNRNP27, TIPRL, AASDH, OCIAD1, HPS3, ALDH3A2, RBPJ, RNF146, MZT1, GPR37, BTC, ETAA1, SPCS3, SMARCA5, LYSMD3,
ABCB10, CITED2, FXR1, ARL6IP1, RIMOC1, VPS41, UBP1, DCUN1D4, C5orf24, NFXL1, TMX3, ZNF92, RWDD4, SNX14, FYTTD1, SLC25A40, RRAGD, TWSG1, NEMP1, CSRNP2, DESI2, ENSA, SEPTIN2, SEPTIN7, TMEM237,
PDCD6IP, CLRN3, LBR, PRKAR1A, EPHA3, FAM20B, LCORL, SMARCAD1, ANKMY2, ATP6V1A, ZNF24, RAD21, PAIP1, CCDC126, MATR3, HIBADH, BBS7, TCEA1, WDR48, KIFAP3, ACTR8, RPS3A, ARFIP1, ARL6IP5, TOMM20,
ANP32E, TMBIM6, MATCAP2, PXMP2, SMIM15, CDKN1B, MOB1B, CTAG2, PEG10, RP11-187C18.3, MRFAP1L1, HSPA13, HNRNPC, SERINC1, OSGIN2, ACP1, AF277315.13, AC069282.6, SSX6P, TMEM267, RMP64, MSH2, SLITRK6, ARL8B, TCAIM,
FAM76B, ARL15, GNPAT, HNRNPA1, MLLT10P1, DYNC1LI1, TAPT1, RBM27, TMCO1, RP11-381E24.1, FANCL, ZBTB11, CDC40, PANK3, HNRNPH2, FCHO2, ARPC5, AC255093.1, METTL14, RPAP3, ZBED8L, SLBP, C5orf15, IQGAP3, C2CD5,
FAM171B, GTF2IP4, SSX9P, MLLT10P2, TOP2B, SUMO1, C12orf75, SNX4, DPY19L1, SP3, PHF6, NUF2, LIN9, ABRACL, MDFIC, G3BP2, RPRD1A, TMPO, IARS2, SGCB, NUP133, RP11-1E11.1, FAM169A, CEP97, PCDHA13,
GET1, DCK, ARL1, RPS27, C3orf38, WDR82, UBA5, KATNA1, ALDH5A1, RP13-16H11.9, FAM199X, OSBPL8, BMI1, CNOT8, NDUFA5, PRRC1, ARID3C, MAN2A1, GAS2L3, HSDL1, ZUP1, ETNK1, NFYA, RGS2, C4orf46,
PIK3CA, GPR27, PPP2R5A, NT5C3A, NBN, MMUT, HSF2, DUT, CLDND1, CTAG1B, AF146191.6, VN1R85P, RCHY1, TSEN15, ZNF654, TSLIG3B, CADM2, ABHD10, ILF2, TAF7, ALDH9A1, SUMO2, TRIM23, MCUB, HNRNPLL,
SLC35B3, CCSAP, SNAP91, MKRN2, GBE1, HSD17B11, AP5M1, TADA1, LMBRD1, TRPC1, PRKAA1, RDH14, FIG4, UNC119B, KBTBD3, RPL9P8, OR8A1, BBS10, NCBP2, AZI2, PPP4R3B, RP11-1217F2.22, PCDHB6, FAM111B, MTFR1,
COQ2, PGGT1B, ENPP4, PCDHB8, DIMT1, RP3-422G23.4, PYGO2, PPP1CB, SNX10, ISOC1, LAMTOR3, ACTR6, NUP54, EIF3E, SEPSECS, SSX2B, LNP1, NKX2-5, THOC7, PPA2, RNGTT, ANKRA2, TPTE, DAZAP2, DLG1
